osteochondrodysplasia
Mus musculus, Rat Genome Database disease ontology annotations

A bone development disease that results in defective development of cartilage or bone.

Identifier: DOID:2256
Synonyms: cartilage development disorder; chondrodystrophic myotonia; chondrodystrophy; congenital anomaly of cartilage; late onset spondyloepiphyseal dysplasia; late spondyloepiphyseal dysplasia
Parent terms: is a bone development disease; is a cartilage disease
Child terms with annotated genes: campomelic dysplasia (1); asphyxiating thoracic dystrophy (44); acheiropody (1); acrocapitofemoral dysplasia (1); atelosteogenesis (2); Boomerang dysplasia (1); brachyolmia (2); schneckenbecken dysplasia (1); IMAGe syndrome (1); Maffucci syndrome (4); omodysplasia (2); hypoparathyroidism-retardation-dysmorphism syndrome (1); chondrodysplasia Blomstrand type (2); Desbuquois dysplasia (2); fibrochondrogenesis (2); hypertrichotic osteochondrodysplasia Cantu type (2); chondrodysplasia-pseudohermaphroditism syndrome (1); Leri-Weill dyschondrosteosis (2); Miura type epiphyseal chondrodysplasia (1); hypomyelinating leukodystrophy 26 (1); metaphyseal dysplasia (18); otospondylomegaepiphyseal dysplasia, autosomal recessive (2); spondyloepimetaphyseal dysplasia (28); pycnodysostosis (2); hypochondroplasia (1); achondrogenesis (3); hypochondrogenesis (1); Kniest dysplasia (1); pseudoachondroplasia (2); acromesomelic dysplasia (8); diaphyseal medullary stenosis with malignant fibrous histiocytoma (1); calvarial doughnut lesions with bone fragility (1); Ehlers-Danlos syndrome spondylodysplastic type 3 (2); microcephaly, short stature, and limb abnormalities (1); microcephaly-micromelia syndrome (1); progressive pseudorheumatoid arthropathy of childhood (1); Schwartz-Jampel syndrome 1 (1); Silverman-Handmaker type dyssegmental dysplasia (1); Wolcott-Rallison syndrome (1); acromicric dysplasia (5); CODAS syndrome (1); Beukes hip dysplasia (1); Marshall syndrome (1); metaphyseal dysplasia-maxillary hypoplasia-brachydactyly syndrome (1); osteoglophonic dysplasia (1); parastremmatic dwarfism (1); Greenberg dysplasia (1); Saul-Wilson syndrome (1); Eiken syndrome (1); otopalatodigital syndrome spectrum disorder (4); terminal osseous dysplasia (1); Schinzel type phocomelia (1); spondyloperipheral dysplasia (1); chondrodysplasia with joint dislocations gPAPP type (1); Ghosal hematodiaphyseal syndrome (1); spondyloepiphyseal dysplasia (15); spondylometaphyseal dysplasia (17); osteogenesis imperfecta (43); Ellis-Van Creveld syndrome (11); multiple epiphyseal dysplasia (12)
Evidence codes: IAGP association of genotype and phenotype; IMP mutant phenotype; ISO sequence orthology

Genes annotated directly (92):
- Acan (aggrecan): IAGP PMID:7920633; ISO from ClinVar PMID:25741868
- Adamtsl2 (ADAMTS-like 2): ISO from CTD PMID:18677313
- Agrn (agrin): ISO from ClinVar PMID:25741868
- Alpl (alkaline phosphatase, liver/bone/kidney): ISO from ClinVar PMID:10679946
- Ascc1 (activating signal cointegrator 1 complex subunit 1): ISO from ClinVar PMID:25741868
- B3gat3 (beta-1,3-glucuronyltransferase 3): ISO from ClinVar PMID:16815917
- Bcl2 (B cell leukemia/lymphoma 2): ISO from CTD PMID:17954590
- Bicd2 (BICD cargo adaptor 2): ISO from ClinVar PMID:25741868
- Bmpr1b (bone morphogenetic protein receptor, type 1B): ISO PMID:15805157; ISO from ClinVar PMID:25741868
- Chrnb2 (cholinergic receptor nicotinic beta 2 subunit): ISO from ClinVar PMID:26467025
- Chst3 (carbohydrate sulfotransferase 3): ISO PMID:15215498; ISO from ClinVar PMID:25741868; ISO from ClinVar PMID:28492532; 1 more | susceptibility, ISO PMID:15215498
- Col10a1 (collagen, type X, alpha 1): susceptibility, ISO PMID:8004099
- Col11a1 (collagen, type XI, alpha 1): ISO from CTD PMID:19638309; ISO from ClinVar PMID:25741868
- Col11a2 (collagen, type XI, alpha 2): susceptibility, ISO PMID:10677296
- Col1a1 (collagen, type I, alpha 1): ISO from ClinVar PMID:17078022
- Col1a2 (collagen, type I, alpha 2): ISO from ClinVar PMID:17078022
- Col2a1 (collagen, type II, alpha 1): IMP PMID:24475193; ISO from ClinVar PMID:15054848; ISO PMID:15476249; 1 more
- Col9a1 (collagen, type IX, alpha 1): ISO from CTD PMID:11565064 | susceptibility, ISO PMID:11565064
- Col9a2 (collagen, type IX, alpha 2): susceptibility, ISO PMID:8528240
- Col9a3 (collagen, type IX, alpha 3): ISO PMID:10090888; ISO from ClinVar PMID:28492532
- Comp (cartilage oligomeric matrix protein): ISO PMID:7670471; ISO PMID:7670472
- Ctsk (cathepsin K): ISO from ClinVar PMID:10074491
- Dll3 (delta like canonical Notch ligand 3): ISO from CTD PMID:11146471
- Dmrt2 (doublesex and mab-3 related transcription factor 2): ISO from ClinVar PMID:25741868
- Dym (dymeclin): ISO PMID:12491225; ISO from ClinVar PMID:25741868
- Dync2h1 (dynein cytoplasmic 2 heavy chain 1): ISO from ClinVar PMID:23339108
- Ehmt1 (euchromatic histone methyltransferase 1): ISO from ClinVar PMID:25741868
- Ep300 (E1A binding protein p300): ISO from ClinVar PMID:25741868
- Evc2 (EvC ciliary complex subunit 2): ISO from ClinVar PMID:17024374
- Extl3 (exostosin-like glycosyltransferase 3): ISO from ClinVar PMID:25741868
- Fam111a (family with sequence similarity 111, member A): ISO from ClinVar PMID:23684011
- Fgfr3 (fibroblast growth factor receptor 3): ISO from ClinVar PMID:10
- Flna (filamin, alpha): ISO from CTD PMID:12612583; ISO PMID:12612583; ISO PMID:25755106
- Flnb (filamin, beta): ISO PMID:14991055; ISO from ClinVar PMID:16752402; ISO PMID:16752402
- Flt1 (FMS-like tyrosine kinase 1): ISO from CTD PMID:17954590
- Galns (galactosamine (N-acetyl)-6-sulfatase): ISO from ClinVar PMID:1522213
- Ggcx (gamma-glutamyl carboxylase): ISO from ClinVar PMID:18800149
- Glb1 (galactosidase, beta 1): ISO from CTD PMID:817853
- Gm25541 (predicted gene, 25541): ISO from ClinVar PMID:38484052
- Gnas (GNAS complex locus): ISO from ClinVar PMID:11784876
- Golgb1 (golgin B1): ISO PMID:21851869
- Hoxa11 (homeobox A11): ISO from CTD PMID:35253374
- Hspg2 (perlecan (heparan sulfate proteoglycan 2)): ISO from CTD PMID:10545953; ISO from ClinVar PMID:11279527 | susceptibility, ISO PMID:11101850
- Ift172 (intraflagellar transport 172): ISO from ClinVar PMID:25741868
- Ift74 (intraflagellar transport 74): ISO from ClinVar PMID:28492532
- Inpp5e (inositol polyphosphate-5-phosphatase E): ISO from ClinVar PMID:15786477
- Itga10 (integrin, alpha 10): ISO from OMIA PMID:24086591
- Kdr (kinase insert domain protein receptor): ISO from CTD PMID:17954590
- Kif1a (kinesin family member 1A): ISO from ClinVar PMID:25741868
- Kif22 (kinesin family member 22): ISO from ClinVar PMID:22152677
- Kif5b (kinesin family member 5B): ISO from ClinVar PMID:25741868
- Lifr (LIF receptor alpha): ISO PMID:14740318
- Lonp1 (lon peptidase 1, mitochondrial): ISO from ClinVar PMID:25741868
- Lrp5 (low density lipoprotein receptor-related protein 5): ISO from ClinVar PMID:12579474
- Matn3 (matrilin 3): ISO PMID:11479597; ISO PMID:15121775
- Mbtps2 (membrane-bound transcription factor peptidase, site 2): ISO from ClinVar PMID:28492532
- Notch2 (notch 2): ISO from ClinVar PMID:25741868
- Ogt (O-linked N-acetylglucosamine (GlcNAc) transferase (UDP-N-acetylglucosamine:polypeptide-N-acetylglucosaminyl transferase)): ISO from ClinVar PMID:25741868
- Papss2 (3'-phosphoadenosine 5'-phosphosulfate synthase 2): ISO from ClinVar PMID:25741868
- Pcnt (pericentrin (kendrin)): ISO from ClinVar PMID:25741868
- Pcyt1a (phosphate cytidylyltransferase 1, choline, alpha isoform): ISO from ClinVar PMID:24387990
- Por (cytochrome p450 oxidoreductase): ISO from ClinVar PMID:25741868
- Prmt7 (protein arginine N-methyltransferase 7): ISO from ClinVar PMID:25741868
- Ptdss1 (phosphatidylserine synthase 1): ISO from ClinVar PMID:28492532
- Pten (phosphatase and tensin homolog): IMP PMID:18832389
- Pth1r (parathyroid hormone 1 receptor): susceptibility, ISO PMID:8703170
- Rab33b (RAB33B, member RAS oncogene family): ISO from ClinVar PMID:25741868
- Rpl13 (ribosomal protein L13): ISO from ClinVar PMID:23956136
- Ryr1 (ryanodine receptor 1, skeletal muscle): ISO PMID:32619649
- Satb2 (special AT-rich sequence binding protein 2): ISO from ClinVar PMID:25356970
- Scn4a (sodium channel, voltage-gated, type IV, alpha): ISO from ClinVar PMID:1310898
- Sec24d (SEC24 homolog D, COPII coat complex component): ISO from ClinVar PMID:16199547
- Sfrp4 (secreted frizzled-related protein 4): ISO from ClinVar PMID:25741868
- Slc26a2 (solute carrier family 26 (sulfate transporter), member 2): ISO from ClinVar PMID:10465113; ISO from ClinVar PMID:10482955; ISO PMID:8571951
- Sost (sclerostin): ISO from CTD
- Tapt1 (transmembrane anterior posterior transformation 1): ISO from ClinVar PMID:25741868
- Tbx6 (T-box 6): ISO from ClinVar PMID:28492532
- Tgfb1 (transforming growth factor, beta 1): ISO from ClinVar PMID:10973241 | susceptibility, ISO PMID:10973241
- Tgfb2 (transforming growth factor, beta 2): ISO PMID:17366323
- Tgfbr1 (transforming growth factor, beta receptor I): ISO PMID:17366323
- Tmco1 (transmembrane and coiled-coil domains 1): ISO from ClinVar PMID:20018682
- Tnfrsf13b (tumor necrosis factor receptor superfamily, member 13b): ISO from ClinVar PMID:16007086
- Tonsl (tonsoku-like, DNA repair protein): ISO from ClinVar PMID:25741868
- Trappc2 (trafficking protein particle complex 2): ISO from CTD
- Trip11 (thyroid hormone receptor interactor 11): ISO from ClinVar PMID:25741868
- Trp63 (transformation related protein 63): ISO from ClinVar PMID:25741868
- Trpm4 (transient receptor potential cation channel, subfamily M, member 4): ISO from ClinVar PMID:21887725
- Trps1 (transcriptional repressor GATA binding 1): ISO PMID:10615131
- Trpv4 (transient receptor potential cation channel, subfamily V, member 4): ISO from ClinVar PMID:10463355; ISO from CTD PMID:18587396
- Trpv6 (transient receptor potential cation channel, subfamily V, member 6): ISO from ClinVar PMID:25741868
- Vegfa (vascular endothelial growth factor A): ISO from CTD PMID:24235232
- Whrn (whirlin): ISO from ClinVar PMID:21569298

Genes annotated directly: IAGP from MouseDO (4):
Atf2 Mir140 Nppc Rnf146

Genes annotated directly: ISO from ClinVar (18):
Alx4, Ash1l, Col27a1, Copb1, Fgd1, Hnrnpu, Igf1r, Ihh, Kmt2c, Magel2, Pbx1, Puf60, Rmrp, Smarcal1, Sox9, Tomm7, Tsc1, Wdr35

Further genes annotated to more specific terms (261):
Msx2, Srp19, Cul9, Tbxas1, Kif7, Myh11, Csf1r, Get4, Dync2i2, Kynu, Donson, C2cd3, Pthlh, Auts2, Serpinf1, Tfrc, Ift54, Axin2, Lrrc8c, Phldb1, Hdac6, Cep290, Ryr2, Plcb3, Pam16,
P4hb, Intu, Gpx4, Flvcr1, Armc9, Mesd, Igf1, Recql4, Fig4, Frmpd4, Scn1a, Slc10a7, Dync1h1, Ift81, Dnajc21, 4933427D14Rik, Sdr42e1, Hapln1, Tbce, Scn1b, Mbtps1, Nek1, Ufsp2, Arid1a, Ext1,
Tgds, Gatad2b, Col5a2, Cfap410, Pex5, Bckdk, Agps, Sftpc, Mitf, Serpini2, Xylt2, Zbtb20, Nf1, Crtap, Ccn6, Lmbr1, Ddr2, Fzd2, Kdm6a, Srp54a, Otoa, Pex1, Wdr19, Kdm4c, Slc35d1,
Eif2ak3, Sh3bp2, Cep120, Inppl1, 2700049A03Rik, Sik3, Ppp2r1a, Map2k2, B4galt7, Aifm1, Kdelr2, Plcb4, Myh7, Fas, Wnt1, Acp5, Fn1, Vac14, Fam98c, Nfatc2, Smad4, P3h1, Pole, Cacna1a, Tmem38b,
Cdkn2a, Ift52, Tyrobp, Far1, Evc, Lrrk1, Ppib, Ebf3, Mtap, Gata4, Xylt1, Cilk1, Kcnj8, Plod2, Snrpb, Fgfr1, Runx2, Trim37, Pik3ca, Gbe1, Cdkal1, Ywhaz, Tbx1, Grk2, Polr3k,
Bmp1, Prkar1a, Cwc27, Trp53, Kif24, Sbds, Ift80, Acvr2a, Ext2, Wac, Igfbp3, Ptch1, Pls3, Set, Thoc2, Il6st, Pex7, Ano5, Rspry1, Mia3, Fos, Mmp9, Smad2, Slc35b2, Sltm,
Fgfr2, Rbm10, A4galt, Dync2i1, Mdm2, mt-Tv, Cant1, Dynlt2b, Setbp1, Slc39a13, Dync2li1, Camk2a, Idh1, Exoc6b, Ltbp3, Trem2, Smarcad1, B3galt6, Shox2, Nans, Smpd3, Aff3, Wnt7a, Tent5a, Serpinh1,
Hhat, Map3k7, Prkg2, Suco, Nde1, Nop10, Bmp2, Gdf5, Ank2, Kansl1, Bag3, Dlx6, Ift88, Pisd, Bgn, Ccdc134, Abcc9, Acvr2b, Ptpn11, Cdkn1c, Eri1, Spred2, Slc13a1, Mymx, Med23,
Pop1, Fancm, Krtcap3, Rmp64, Gnpat, Sall1, Nmnat1, Cnp, Ddrgk1, Cebpb, Creb3l1, Snx22, Fkbp10, Fbn1, Bpnt2, Yars2, Tbck, Mymk, Kif15, Lbr, Eif2b2, Pstpip2, Pde4d, Bnip1, Rybp,
Idh2, Ttc21b, Sh3pxd2b, Rit1, Ift140, Efl1, Gpc6, Rab34, Sp7, Gzf1, Trio, Sox11, Chst11, Sgms2, Tnf, Nbas, Nsdhl, Bax, Polr1a, Cbfb, Ccn2, Sparc, Npr2, Ofd1, Ift43,
Mapk1, Fuz, Nkx3-2, Mmp13, Eif4a3, Cog4, Iars2, Rhox10, Ifitm5, Ebp, Fgf4
